Organism: Caenorhabditis elegans
Source: Alliance of Genome Resources disease annotations
Evidence codes: IEA electronic annotation

Associated genes (11):
- gst-10 (Glutathione S-transferase P 10;glutathione transferase): marker via orthology, IEA based on GSTP1 (Hsa)
- K03B8.6 (uncharacterized protein): marker via orthology, IEA based on MMP9 (Hsa)
- gst-25 (Glutathione S-transferase): marker via orthology, IEA based on GSTP1 (Hsa)
- zmp-5 (Peptidase metallopeptidase domain-containing protein): marker via orthology, IEA based on MMP3 (Hsa)
- gst-41 (glutathione transferase): marker via orthology, IEA based on GSTP1 (Hsa)
- F56A4.4 (GST N-terminal domain-containing protein): marker via orthology, IEA based on GSTP1 (Hsa)
- zmp-6 (Peptidase metallopeptidase domain-containing protein): marker via orthology, IEA based on MMP3 (Hsa)
- gst-1 (Glutathione S-transferase P): marker via orthology, IEA based on GSTP1 (Hsa)
- gst-23 (Glutathione S-transferase): marker via orthology, IEA based on GSTP1 (Hsa)
- F56A4.3 (GST N-terminal domain-containing protein): marker via orthology, IEA based on GSTP1 (Hsa)
- Y45G12C.3 (GST N-terminal domain-containing protein): marker via orthology, IEA based on GSTP1 (Hsa)

Disease: conjunctivochalasis
A conjunctival disease characterized by the presence of excess folds of the conjunctiva located between the globe of the eye and the eye-lid margin.
Identifier: DOID:4250
Parent terms: is a conjunctival disease
